neuropil
Homo sapiens, Harmonizome dataset GeneRIF Biological Term Annotations

In neuroanatomy, a neuropil is a region between neuronal cell bodies in the gray matter of the brain and blood-brain barrier (i.e. the central nervous system). It consists of a dense tangle of axon terminals, dendrites and glial cell processes. It is where synaptic connections are formed between branches of axons and dendrites. White matter, which is mostly composed of axons and glial cells, is generally not considered to be a part of the neuropil. (BRENDA Tissue and Enzyme Source Ontology, BTO_0005268)

Set type: biological term
Association: gene-biological term associations from literature-supported statements describing functions of genes
Measurement: association by literature curation

Genes (7):
ADAMTS4, APOE, AQP4, GAD2, NCAM1, SV2A, TP53
